# spla2iia

Organism: Homo sapiens
Source: Harmonizome dataset GeneRIF Biological Term Annotations
Set type: biological term
Association: gene-biological term associations from literature-supported statements describing functions of genes
Measurement: association by literature curation

Genes (11):
- KRAS (KRas proto-oncogene, GTPase)
- CETP (cholesteryl ester transfer protein)
- ITGAV (integrin subunit alpha V)
- PLA2G2A (phospholipase A2 group IIA)
- ITGB1 (integrin subunit beta 1)
- ITGB3 (integrin subunit beta 3)
- ITGA4 (integrin subunit alpha 4)
- C3 (complement C3)
- TNF (tumor necrosis factor)
- VAV3 (vav guanine nucleotide exchange factor 3)
- CRP (C-reactive protein)
